OMIM Gene-Disease Associations
Organism: Homo sapiens
Source: Harmonizome
Disease- or phenotype-causing gene mutations for heritable human diseases or phenotypes curated from biomedical publications

TRAF3IP2 ({psoriasis susceptibility 13})
GAB1 (deafness, autosomal recessive 26)
IL13 ({allergic rhinitis, susceptibility to})
MYH7 (laing distal myopathy)
WT3 (wilms tumor, type 3)
HDPA ({hodgkin disease susceptibility, pseudoautosomal})
TRHR (thyrotropin-releasing hormone resistance, generalized)
CLCN2 ({epilepsy, idiopathic generalized, susceptibility to, 11})
PNPLA6 (spastic paraplegia 39, autosomal recessive)
IFNA1 (interferon, alpha, deficiency)
MEGF10 (myopathy, areflexia, respiratory distress, and dysphagia, early-onset)
PITX2 (iridogoniodysgenesis, type 2; An autosomal dominant disease that is characterized by the iris stroma being hypoplastic resulting from abnormalities in the differentiation of the anterior segment structures and increased values of intraocular pressure and has_material_basis_in autosomal dominant inheritance of mutations in the PITX2 gene. (Human Disease Ontology, DOID_0050786))
HBD (thalassemia, delta-)
MYO6 (deafness, autosomal recessive 37)
LTBP2 (microspherophakia and/or megalocornea, with ectopia lentis and with or without secondary glaucoma)
ADAMTSL4 (ectopia lentis, isolated, autosomal recessive)
TUBB4A (dystonia 4, torsion, autosomal dominant)
TPRN (deafness, autosomal recessive 79)
EIG3 ({epilepsy, idiopathic generalized, susceptibility to, 3})
SLEB14 ({systemic lupus erythematosus, susceptibility to, 14})
ANK2 (long qt syndrome 4)
PSORS9 ({psoraisis susceptibility 9})
PRNP (insomnia, fatal familial)
RETN ({hypertension, insulin resistance-related, susceptibility to})
ENO1 (enolase deficiency)
CRPPA (muscular dystrophy-dystroglycanopathy (congenital with brain and eye anomalies), type a, 7)
KCTD1 (scalp-ear-nipple syndrome)
LNCR5 ({lung cancer susceptibility 5})
GMPPB (muscular dystrophy-dystroglycanopathy (congenital with mental retardation), type b, 14)
LAMA3, LAMB3, LAMC2 (epidermolysis bullosa, junctional, herlitz type)
